Organism: Canis lupus familiaris
Source: Gene Ontology annotations
Aspect: biological process
Evidence codes: IEA electronic annotation

Genes annotated directly (2):
- WDR82 (WD repeat domain 82): involved in, IEA
- ZC3H4 (zinc finger CCCH-type containing 4): involved in, IEA

GO term: lncRNA catabolic process
The chemical reactions and pathways resulting in the breakdown of lncRNAs, non-coding RNAs over 200 nucleotides in length.
Identifier: GO:0110064
Synonyms: lncRNA breakdown; lncRNA catabolism; lncRNA degradation
Parent terms: is a RNA catabolic process
